Organism: Homo sapiens
Source: ChEA3, ARCHS4 co-expression library
Content: the 300 genes whose expression follows the factor's most closely across public RNA-seq samples

Co-expressed genes (300):
PRAMEF15, ZSCAN5B, TPRX1, DUXA, PRAMEF6, PRAMEF19, TPRX2, PRAMEF4, PRAMEF22, PRAMEF9, PRAMEF5, PRAMEF25, PRAMEF27, PRAMEF18, HNRNPCL3, ZNF735, PRAMEF11, KHDC1P1, PRAMEF26, KLF17, FOXR1, C1DP4, C1DP2, ZSCAN4, PRAMEF20,
ZNF280A, DPRX, UBTFL5, DUXB, LEUTX, ARGFX, BRDT, ZNF723, MBD3L2, BECN2, ZNF679, PRAMEF17, ZNF716, HNRNPCL4, PRR23B, UBTFL3, TCF23, CA5A, NANOGNB, ZNF713, TRIM75, NPFFR1, ZBTB8B, ZNF793, FAM221A,
DPPA3P2, TSLIG3C, OR7D2, IZUMO2, HCAR1, ZNF556, ATP1B3P1, HNRNPCL1, AP4S1, TRIM60, RSPH10B, TRIM73, STRC, DPPA3, TMEM266, MORN3, KHDC1L, PKD1L2, RHBG, CATSPERG, ATP1A4, ZBTB8A, NMNAT1, ZNF674, ZNF554,
TMEM105, GTF2IRD2, MRPS17P1, MOGAT3, NMTRS-TGA3-1, IGHD1-1, IGHD1-14, IGHD1-20, IGHD1-26, IGHD1-7, IGHD1OR15-1A, IGHD1OR15-1B, IGHD2-21, IGHD4-11, IGHD4-17, IGHD4-23, IGHD4-4, IGHD4OR15-4A, IGHD4OR15-4B, IGHD5-12, IGHD5-18, IGHD5-24, IGHD5-5, IGHD5OR15-5A, IGHD5OR15-5B,
IGHD6-13, IGHD6-19, IGHD6-25, IGHD6-6, IGHD7-27, IGHVIII-22-2, TRBD1, TRDD1, TRDD2, TRDD3, TRIM60P10Y, U2AF2, ELOCP4, ZNF665, IGHD3OR15-3A, IGHD3OR15-3B, TSPY21P, ELOCP13, KRTAP5-14P, SLC26A8, YWHAEP2, TSPY16P, MTND3P3, TLCD2, CEACAM22P,
IGHD2OR15-2A, IGHD2OR15-2B, ZNF774, PRR19, C5AR2, PCDHB1, ELOCP9, GEMIN6, ZNF850, BCAS4, CDY8P, METTL21A, POLN, OLA1P3, KIR3DX1, ZNF506, ADGRD2, BLTP2, ZNF891, GANAB, ATXN7L3, IHO1, SLC36A2, SLC52A1, MTND3P20,
RBM22P2, GINS3, PTGES3L, RDH13, SNAI1P1, XPNPEP3, P2RX5-TAX1BP3, PSPN, NUGGC, PPP5D1P, RPS6P20, LRRC57, PDE4C, USHBP1, CNR2, NOP9, ELOCP33, TERB1, CCNB3P1, STPG1, NOL9, ZNF568, RSPH10B2, ZNF383, NFE2L1,
HINFP, LYPD4, APH1A, TMEM213, UPF1, ZNF157, TSPAN10, HDGF, KHDC1, ATP5PBP7, AMD1P4, LRRC36, TCEANC2, MTND4P30, IGKV2D-36, KCTD19, PDCD6IPP2, PDZD7, MTFMT, PGBD4, FOXL2NB, ARL4D, ISY1-RAB43, PLA2G4C, STMND1,
SOX15, ACBD7, ETFBKMT, MCF2L2, KIF6, CNKSR3, TRIM72, RPS6KA5, ZNF99, ACTG1P9, PRRC2A, SLC25A45, CRIPTOP1, ELOCP10, ELOCP34, ZNF101, PBX2, ZNF70, CCNE1, CFAP74, TAOK2, LRRC74B, SH2D3A, PRSS58, RNF125,
NACC1, KDM5C, ZNF320, PLEKHD1, INPPL1, RAD23B, ZNF829, SSU72L5, CABP4, ZBTB3, ZNF843, MBD3L5, ZNF490, GTF2IP7, SLC35E3, GABPB2, FAM120A, PABIR3, ZNF969P, MOGS, BAG6, PRPF19, PCDHGA6, MPV17L, HDLBP,
CCDC27, TFAP4, TRIM61, IFT22, DAND5, CATIP, PCDHA9, LHFPL5, MAS1, ABHD1, FAM227A, ZNF785, GPR82, MINK1, DAPK2, CFAP92, USP9YP24, AKT1, UQCRHL, MRLN, USP5, F2RL3, PXMP4, BNIP3P28, BRK1P2,
PRAMEF33, IDO2, SPIRE2, SLC25A16, IL17B, FAAP24, EEF2, ASB18, UBTFL2, MKRN9P, MED15P9, PDE11A, BNIP3P37, ZNF396, GNB1, POLR1G, ZNF382, ACIN1, TPTE2P2, TRAF7, KCNG4, OLA1P2, FAM168B, ZNF557, CYP3A43

Transcription factor: ZIM3 (zinc finger imprinted 3)
